nitrogen catabolite repression of transcription
Aspergillus nidulans FGSC A4, Gene Ontology annotations

A transcription regulation process in which the presence of one nitrogen source leads to a decrease in the frequency, rate, or extent of transcription of specific genes involved in the metabolism of other nitrogen sources.

Identifier: GO:0090295
Synonyms: negative regulation of transcription by nitrogen catabolites; nitrogen catabolite repression
Parent terms: is a negative regulation of DNA-templated transcription; is a catabolite repression; is a nitrogen catabolite regulation of transcription
Aspect: biological process
Evidence codes: IGI genetic interaction; IMP mutant phenotype

Genes annotated directly (1):
- nmrA: acts upstream of or within, IGI with AspGD:ASPL0000074615 PMID:9537404; IMP PMID:9537404
